abnormal fear/anxiety-related behavior
Mus musculus, Mouse Genome Informatics, Mammalian Phenotype annotations of single-gene genotypes

altered response in tests for fear or anxiety related behaviors

Identifier: MP:0002065
Synonyms: abnormal fear/anxiety behavior; abnormal fear/anxiety behaviour; abnormal fear/anxiety-related behaviour; neurological/behavioral: fear/anxiety; neurological/behavioural: fear/anxiety
Parent terms: is a abnormal emotion/affect behavior
Child terms with annotated genes: abnormal anxiety-related response (742); abnormal fear-related response (75); abnormal freezing behavior (163)
Further genes annotated only to more specific terms: 907

Genes whose perturbation gives this phenotype (15):
- App (amyloid beta precursor protein): App<tm1Cwe>/App<tm1Cwe> PMID:8001115
- Atp1a2 (ATPase, Na+/K+ transporting, alpha 2 polypeptide): Atp1a2<tm1Kwk>/Atp1a2<+> PMID:12805306
- Cacna1e (calcium channel, voltage-dependent, R type, alpha 1E subunit): Cacna1e<tm1Ttan>/Cacna1e<tm1Ttan> PMID:10801976; Cacna1e<tm1Hssh>/Cacna1e<tm1Hssh> PMID:11854466
- Cacnb4 (calcium channel, voltage-dependent, beta 4 subunit): Cacnb4<lh>/Cacnb4<lh>
- Cplx2 (complexin 2): Cplx2<tm1Bros>/Cplx2<tm1Bros> PMID:12915444
- Cul3 (cullin 3): Cul3<em1Limi>/Cul3<+> PMID:33727673
- Gtf2ird1 (general transcription factor II I repeat domain-containing 1): Gtf2ird1<Tg(Alb1-Myc)166.8Sst>/Gtf2ird1<Tg(Alb1-Myc)166.8Sst> PMID:22652393
- Hydin (HYDIN, axonemal central pair apparatus protein): Hydin<hy3>/Hydin<hy3> PMID:4784576
- Mecp2 (methyl CpG binding protein 2): Mecp2<tm1Pplt>/Y PMID:16467389
- Mplkip (M-phase specific PLK1 intereacting protein): Mplkip<em2Nimo>/Mplkip<em2Nimo> PMID:37369199
- Ptprg (protein tyrosine phosphatase receptor type G): Ptprg<tm1Shar>/Ptprg<tm1Shar> PMID:16782895
- Slc6a4 (solute carrier family 6 (neurotransmitter transporter, serotonin), member 4): Slc6a4<tm1Grch>/Slc6a4<tm1Grch> PMID:14625138
- Tom1l2 (target of myb1-like 2 (chicken)): Tom1l2<Gt(XG909)Byg>/Tom1l2<Gt(XG909)Byg> PMID:18343975; Tom1l2<Gt(XG909)Byg>/Tom1l2<+> PMID:18343975
- Vrk3 (vaccinia related kinase 3): Vrk3<Gt(YTA189)Byg>/Vrk3<Gt(YTA189)Byg> PMID:28899869
- Wwox (WW domain-containing oxidoreductase): Wwox<em1Mald>/Wwox<em1Mald> PMID:36828035
